Disease: Orthokeratosis
Species: Homo sapiens
Database: DisGeNET, all sources
UMLS: C1843359
Class: Finding

Score 0.1 to 0.3 (10):
- CSTA (cystatin A)
- DSG1 (desmoglein 1)
- LORICRIN (loricrin cornified envelope precursor protein)
- CLDN1 (claudin 1)
- CARD14 (caspase recruitment domain family member 14)
- AAGAB (alpha and gamma adaptin binding protein)
- WNT10A (Wnt family member 10A)
- KDF1 (keratinocyte differentiation factor 1)
- FLG2 (filaggrin 2)
- LIPN (lipase family member N)
